WAY-359497
Homo sapiens, Probes & Drugs

Targets (4):
- FTL (ferritin light chain): biochemical pActivity 4.35
- AMPC: biochemical pActivity 4.4
- RORC (RAR related orphan receptor C): biochemical pActivity 5.55
- HPGD (15-hydroxyprostaglandin dehydrogenase): biochemical pActivity 4.65
